Organism: Mus musculus
Source: miEAA, miRWalk GO mature

microRNAs (1):
mmu-miR-206-3p

microRNA set: GO0032963 collagen metabolic process
